Cell type: LTF granulocyte, Bone marrow
Species: Homo sapiens
Database: CellMarker 2.0
Papers: Dysregulated hematopoiesis in bone marrow marks severe COVID-59. Cell discovery 2021 (PMID 34349096)
Tissue: Bone marrow
Condition: normal

Marker genes (2):
- CAMP (cathelicidin antimicrobial peptide): experiment (PMID 34349096)
- LTF (lactotransferrin): experiment (PMID 34349096)
